# regulation of granulocyte chemotaxis

Organism: Homo sapiens
Source: miEAA, miRPathDB GO Biological process mature

microRNAs (1):
hsa-miR-146a-5p
